Organism: Rattus norvegicus
Source: Gene Ontology annotations
Aspect: molecular function
Evidence codes: EXP inferred from experiment; IEA electronic annotation

Genes annotated directly (1):
- Acy1 (aminoacylase 1): enables, EXP PMID:15938642; IEA

GO term: formylmethionine deformylase activity
Catalysis of the reaction: N-formyl-L-methionine + H2O = L-methionine + formate.
Identifier: GO:0008463
Parent terms: is a hydrolase activity, acting on carbon-nitrogen (but not peptide) bonds, in linear amides
